Organism: Caenorhabditis elegans
Source: WormBase phenotype annotations

Genes whose perturbation gives this phenotype (29):
- apr-1 (Adenomatous polyposis coli protein;Adenomatous polyposis coli protein-related protein 1): (RNAi) WBPaper00005375; (RNAi) WBPaper00031416
- dsh-2 (DiSHevelled related): (RNAi) WBPaper00005375; (RNAi) WBPaper00035593
- glp-1 (glp-1/Notch intracellular domain): (RNAi) WBPaper00004636
- gsk-3 (Glycogen synthase kinase-3): (RNAi) WBPaper00005375
- lit-1 (Serine/threonine kinase NLK): (allele) WBPaper00002946; (RNAi) WBPaper00004636; (RNAi) WBPaper00005375
- med-1 (GATA-type domain-containing protein): (RNAi) WBPaper00004636; (RNAi) WBPaper00031416
- med-2 (GATA-type domain-containing protein): (RNAi) WBPaper00004636; (RNAi) WBPaper00031416
- mes-1 (Protein mes-1): (RNAi) WBPaper00005375
- mex-1 (C3H1-type domain-containing protein): (allele) WBPaper00001584; (RNAi) WBPaper00004636
- mex-6 (Zinc finger protein mex-6): (RNAi) WBPaper00005160
- mig-14 (Protein wntless homolog): (allele) WBPaper00002870; (allele) WBPaper00005375
- mig-5 (Segment polarity protein dishevelled homolog mig-5): (RNAi) WBPaper00005375; (RNAi) WBPaper00035593
- mom-1 (Protein-serine O-palmitoleoyltransferase porcupine): (allele) WBPaper00002870
- mom-2 (Protein mom-2): (allele) WBPaper00002870; (allele) WBPaper00005375; (allele) WBPaper00026736; 3 more
- mom-4 (Mitogen-activated protein kinase kinase kinase mom-4): (allele) WBPaper00002870; (allele) WBPaper00005375
- mom-5 (Protein mom-5): (allele) WBPaper00002870; (allele) WBPaper00005375; (RNAi) WBPaper00005375; 1 more
- par-1 (Serine/threonine-protein kinase par-1): (allele) WBPaper00001032
- par-2 (RING-type domain-containing protein): (allele) WBPaper00001032
- par-4 (Serine/threonine-protein kinase par-4): (allele) WBPaper00001032
- par-5 (14-3-3 domain-containing protein;14-3-3-like protein 1): (allele) WBPaper00005079
- pie-1: (RNAi) WBPaper00004636; (RNAi) WBPaper00004995
- pop-1 (Protein pop-1): (RNAi) WBPaper00004636; (RNAi) WBPaper00031416
- pos-1 (RNA-binding protein pos-1): (allele) WBPaper00046960
- R06B9.7: (allele) WBPaper00002870
- skn-1 (BZIP domain-containing protein;Protein skinhead-1): (allele) WBPaper00001521; (RNAi) WBPaper00004995; (RNAi) WBPaper00005930; 1 more
- spn-4 (RRM domain-containing protein): (RNAi) WBPaper00004995
- src-1 (Tyrosine protein-kinase src-1): (RNAi) WBPaper00005375; (RNAi) WBPaper00035593
- sys-1 (Beta-catenin homolog sys-1): (RNAi) WBPaper00031416
- wrm-1 (Armadillo repeat-containing protein wrm-1): (allele) WBPaper00026736; (RNAi) WBPaper00004636; (RNAi) WBPaper00005375; 4 more

Phenotype: no Intestine
Embryos fail to generate cells that exhibit intestinal specification. In C. elegans, the E blastomere is the precursor of all the intestinal cells.
Identifier: WBPhenotype:0001637
Parent terms: is a intestinal development variant; is a cell number decreased; is a organ phenotype
